# angiogenesis

Organism: Homo sapiens
Source: Harmonizome dataset GO Biological Process Annotations 2015
Set type: biological process

Blood vessel formation when new vessels emerge from the proliferation of pre-existing blood vessels. (Gene Ontology, GO_0001525)

Genes (242):
AAMP, ACKR3, ACVRL1, ADAM15, ADAM8, ADGRA2, ADGRG1, ADM2, ADRA2B, AGGF1, AIMP1, ANG, ANGPT1, ANGPT2, ANGPT4, ANGPTL4, ANGPTL6, ANPEP, ANXA2, APOD, APOLD1, ARHGAP22, ARHGAP24, ATP5F1B, ATP5IF1,
B4GALT1, BCAS3, BMP4, C1GALT1, CALCRL, CASP8, CAV1, CCBE1, CCL2, CCN1, CCN2, CD34, CDC42, CDH13, CEACAM1, CIB1, CLIC4, COL15A1, COL18A1, COL4A2, COL8A1, COL8A2, CSPG4, CX3CL1, CXCL17,
CXCL8, CXCR3, CYP1B1, DAB2IP, DICER1, DLL4, E2F7, E2F8, ECM1, ECSCR, EFNA1, EGF, EGFL7, EIF2AK3, ELK3, ENPEP, EPAS1, EPGN, EPHA1, EPHA2, EPHB1, EPHB2, EPHB3, EPHB4, ERAP1,
EREG, ESM1, ETS1, FAP, FGF1, FGF10, FGF18, FGF6, FGF9, FGFR1, FGFR2, FLT1, FLT4, FN1, FZD5, FZD8, GDF2, GJA5, GPI, GPX1, HAND1, HAND2, HEY1, HIF1A, HMOX1,
HOXA3, HOXA7, HOXB13, HOXB3, HPSE, HRG, HS6ST1, HSPG2, HTATIP2, ID1, IL18, ITGA5, ITGAV, ITGB3, JAG1, JAM3, JMJD6, JUN, KDR, KLF5, KRIT1, LAMA5, LEF1, LOXL2, MAP3K7,
MAPK14, MCAM, MED1, MEIS1, MEOX2, MFGE8, MMP14, MMP19, MMP2, MMRN2, MYH9, NAA15, NOS3, NOTCH1, NOTCH3, NOX1, NOX5, NRCAM, NRP1, NRP2, NUCLEOLIN, NUS1, OTULIN, OVOL2, PARVA,
PDCD10, PDCD6, PDCL3, PDE3B, PDGFA, PDGFRA, PDGFRB, PGF, PIK3CA, PIK3CG, PIK3R6, PKNOX1, PLCD1, PLCD3, PLXDC1, PLXND1, PNPLA6, POFUT1, PRCP, PRKCA, PRKD1, PRKD2, PRKX, PROK1, PROK2,
PTEN, PTGS2, PTK2, PTK2B, PTPRB, RAMP1, RAMP2, RAPGEF3, RASIP1, RBPJ, RHOB, ROBO4, RORA, RTN4, S100A7, S1PR1, SAT1, SCG2, SEMA3E, SEMA4A, SERPINE1, SETD2, SH2D2A, SHB, SHC1,
SIRT1, SLC12A6, SOX17, SOX18, SRF, SRPK2, SRPX2, STAB2, SYK, TAL1, TBX1, TBX4, TCF21, TEK, TGFA, TGFB2, TGFBI, TGFBR1, THBS1, THSD7A, THY1, TIE1, TMEM100, TMPRSS6, TNFAIP2,
TNFRSF12A, TSPAN12, TYMP, UBP1, VASH1, VAV2, VAV3, VEGFA, VEGFB, VEGFC, VEGFD, VEZF1, WARS1, WASF2, WNT7A, XBP1, ZC3H12A

Link: http://amigo.geneontology.org/amigo/term/GO:0001525
